Organism: Canis lupus familiaris
Source: Gene Ontology annotations
Aspect: biological process
Evidence codes: IEA electronic annotation

Genes annotated directly (2):
- CD9 (CD9 molecule): involved in, IEA
- CSF1R (colony stimulating factor 1 receptor): involved in, IEA

Further genes annotated to more specific terms (18):
MTUS1, CSF1, AKIRIN1, C5AR1, EMILIN1, RARRES2, TREM2, MSTN, CXCL17, MIF, C5, C3AR1, A0A8I3Q4R3, MMP14, P2RY12, TRPV4, PTK2B, CMKLR1

GO term: regulation of macrophage migration
Any process that modulates the frequency, rate or extent of macrophage migration.
Identifier: GO:1905521
Parent terms: is a regulation of mononuclear cell migration
Regulates: regulates macrophage migration
Child terms with annotated genes: regulation of macrophage chemotaxis (14); regulation of microglial cell migration (3); negative regulation of macrophage migration (3); positive regulation of macrophage migration (12)
